microtubule organizing center
Homo sapiens, Harmonizome dataset GO Cellular Component Annotations 2015

An intracellular structure that can catalyze gamma-tubulin-dependent microtubule nucleation and that can anchor microtubules by interacting with their minus ends, plus ends or sides. (Gene Ontology, GO_0005815)

Link: http://amigo.geneontology.org/amigo/term/GO:0005815
Set type: cellular component

Genes (534):
AAAS AATF ABCA2 ACTR1A ACTR1B AGBL2 AGBL4 AHI1 AJUBA AK5 AKAP11 AKAP9 AKT1 ALDOB ALMS1 ALS2 ANKRD26 APC APEX1 ARFGEF2 ARHGEF10 ARL2 ARL2BP ARL3 ATF4
ATP6V0D1 ATP6V1D AUNIP AURKA AURKB AURKC AXIN2 B9D1 B9D2 BBOF1 BBS1 BBS2 BBS4 BBS5 BBS7 BCL2L1 BICDL1 BIRC6 BLOC1S2 BOD1 BOD1L2 BRCA2 BRSK1 BRSK2 BUB1B
C10orf90 C2CD3 C2CD5 CAMK2B CAMK2N2 CAMSAP2 CAMSAP3 CAPRIN2 CASP8 CC2D1A CCDC124 CCDC13 CCDC14 CCDC141 CCDC15 CCDC28B CCDC61 CCDC77 CCDC8 CCDC85B CCNB1 CCNB2 CCP110 CCSAP CCT4
CCT5 CCT8 CDC14A CDC16 CDC20 CDC25B CDC27 CDC42 CDC45 CDK1 CDK2 CDK5RAP2 CDK5RAP3 CDK6 CDKL2 CENPU CEP112 CEP120 CEP126 CEP128 CEP131 CEP135 CEP152 CEP162 CEP164
CEP170 CEP19 CEP20 CEP250 CEP290 CEP295 CEP350 CEP41 CEP43 CEP44 CEP55 CEP57 CEP57L1 CEP63 CEP68 CEP70 CEP72 CEP76 CEP78 CEP85 CEP85L CEP89 CEP95 CEP97 CETN1
CETN2 CETN3 CFAP126 CFAP20 CHD3 CHD4 CHEK1 CHMP1A CIB1 CILK1 CIMAP3 CIRSR CKAP2 CKAP2L CKAP5 CLASP1 CLASP2 CLIC4 CLIC5 CLIP1 CNTRL CNTROB COP1 CPAP CPLANE2
CRMP1 CROCC CSNK1A1 CSNK1D CSPP1 CTAG2 CTDP1 CTNNB1 CUL7 CYLD CYS1 DCAF12 DCLRE1B DCTN1 DCTN2 DCTN3 DCTN4 DCTN5 DCTN6 DDAH2 DDHD2 DHX9 DIS3L DISC1 DLGAP5
DPF2 DTL DYNC1H1 DYNC1I2 DYNC1LI1 DYNC1LI2 DYNC2I2 DYNC2LI1 DYNLL1 DYNLL2 DYNLRB1 DYNLT4 DZIP1 DZIP1L ECPAS EFHC1 ELL2 ERCC6L ERCC6L2 ESPL1 EVC EVI5 EXOC7 EYA2 EYA3
EZR FAM110A FAM110B FAM110C FAM161A FBF1 FBXL7 FBXW11 FEZ1 FIGN FLII FLOT1 FNIP2 FRY FSD1 G6PD GEN1 GNAI1 GNAI2 GNAI3 GSDMC GSK3B HARBI1 HASPIN HAUS1
HAUS2 HAUS3 HAUS4 HAUS5 HAUS6 HAUS7 HAUS8 HEPACAM2 HOOK2 HOOK3 HSCB HYLS1 ID2 IFT122 IFT140 IFT172 IFT20 IFT22 IFT25 IFT27 IFT38 IFT43 IFT46 IFT54 IFT56
IFT57 IFT74 IFT80 IFT81 IFT88 IQCB1 IRAG2 IRS1 IST1 ITSN2 JTB KATNA1 KATNB1 KEAP1 KIAA0586 KIAA0753 KIF13A KIF15 KIF17 KIF18A KIF20B KIF23 KIF2A KIF2B KIF3A
KIF3B KIF5B KIFAP3 KIFC1 KIFC3 KIZ KLHL21 KLHL22 KNCN KPTN KRT18 LAS1L LATS1 LATS2 LCA5 LRIF1 LRRC45 LRRCC1 LRWD1 LZTS2 MAD1L1 MAF1 MAK MAP10 MAP2K1
MAP3K11 MAP7D3 MAPK1 MAPKAPK2 MAPRE1 MARCKS MARK4 MASTL MBNL1 MCM3 MCPH1 MDH1 MEAF6 MED12 MIB1 MKKS MKS1 MLPH MPHOSPH9 MPLKIP MTUS1 MTUS2 MVB12A MYCBP MYO18B
MZT1 MZT2A MZT2B NCAPG NDE1 NDEL1 NDN NDRG1 NDRG2 NEDD1 NEIL1 NEK1 NEK2 NEK6 NEK7 NFE2L2 NHERF1 NIN NINL NIT2 NME7 NPHP4 NPM1 NUBP2 NUDCD2
NUDT21 NUP107 OBSL1 ODAD3 ODF2 ODF2L OFD1 OGT OLA1 ORC2 PAFAH1B1 PAX2 PCGF5 PCM1 PCNA PCNT PDCD6IP PDE4D PDE4DIP PHF1 PHF7 PIBF1 PKD2 PKHD1 PKN2
PLA2G6 PLEKHA7 PLK1 PLK2 PLK3 PLK4 POC1A POC1B POC5 POLR3H PPP1R12A PPP1R42 PPP2R3C PPP4C PPP4R2 PPP4R3A PPP4R3B PRKACA PRKACB PRKAR2A PRKAR2B PRKCZ PROCR PSEN1 PSEN2
PSKH1 PSMA1 PSMB5 PTK2 PTPN20 PTPN23 PXK RAB11FIP3 RAB11FIP5 RAB28 RAB6C RAB8A RABGAP1 RABL6 RAD51 RAD51D RAP1GAP2 RAPSN RASSF1 RASSF10 RASSF7 RBBP6 RBM39 RELB RGCC
RGS14 RIC8B RILPL1 RILPL2 RITA1 RMDN1 RNF19A ROCK2 RP2 RPGR RPGRIP1L RPL32 RPP25 RPS7 RTRAF RTTN RUVBL1 SASS6 SCLT1 SCYL1 SDCCAG8 SEPTIN1 SGO1 SIRT2 SKI
SLAIN2 SLC16A1 SLC1A4 SLF1 SLMAP SMAD4 SNAP29 SNCG SNX10 SORBS1 SPAG5 SPAST SPATA7 SPATC1 SPDL1 SPECC1L SPICE1 SPMIP4 SSNA1 SSX2IP STIL STK26 STX1B SYTL4 TACC1
TACC2 TACC3 TAF1D TBC1D30 TBC1D31 TBC1D7 TBCCD1 TCEA2 TCHP TCP1 TFAP2A TLN1 TMEM67 TNFAIP3 TOPBP1 TOPORS TPGS1 TRAF5 TRIOBP TRIP4 TSEN2 TSPYL2 TTBK2 TTC19 TTC28
TTC8 TTI2 TTLL5 TTLL6 TUBG1 TUBGCP2 TUBGCP3 TUBGCP4 TUBGCP5 TUBGCP6 TXNDC9 UBR4 UBXN6 UNC119 USP2 USP20 USP33 UXT VPS37A VPS4A VPS4B WDR35 WRAP73 WRN XRCC2
XRCC4 YES1 YIF1A ZFYVE19 ZFYVE26 ZNF12 ZNF274 ZNF322 ZNF365
